gray platelet syndrome
Homo sapiens, DISEASES (Jensen lab), knowledge channel; confidence from 1 to 5

A blood platelet disease characterized by selective deficiency in the number and contents of platelet alpha-granules, macrothrombocytopenia, enlarged platelets, myelofibrosis, splenomegaly, and increased bleeding time that has material basis in homozygous or compound heterozygous mutation in the NBEAL2 gene on chromosome 3p21.

Identifier: DOID:0111044
Synonyms: BDPLT4; GPS; gray platelet syndromes; grey platelet syndrome; grey platelet syndromes; platelet alpha-granule deficiency
Parent terms: is a autosomal recessive disease; is a blood platelet disease; is a syndrome; is a Inherited Blood Coagulation Disease

Genes annotated directly (2):
- NBEAL2 (neurobeachin like 2): confidence 5, MedlinePlus
- KAT6B (lysine acetyltransferase 6B): confidence 5, MedlinePlus
